microRNA set: histone H4K12 methyltransferase activity (GO:0140984)
Species: Homo sapiens
Database: miEAA, GO Annotations indirect mature

microRNAs (13):
hsa-miR-183-3p hsa-miR-20b-3p hsa-miR-26b-5p hsa-miR-3120-5p hsa-miR-3929 hsa-miR-4421 hsa-miR-4427 hsa-miR-4478 hsa-miR-4680-3p hsa-miR-5187-3p hsa-miR-5699-3p hsa-miR-6748-3p hsa-miR-99a-5p
